Organism: Homo sapiens
Source: Harmonizome dataset HMDB Metabolites of Enzymes
Set type: metabolite
Association: protein-metabolite associations by manual literature curation
Measurement: association by literature curation

Genes (9):
SLCO1B3, ABCC3, SLCO4A1, FABP6, SLC10A1, SLC10A2, SLCO1B1, ABCB11, SLCO1A2

Gene set: 7a-Hydroxy-5b-cholanic acid
Link: http://www.hmdb.ca/metabolites/HMDB02492
